# GOBP_ACROSOME_ASSEMBLY

Organism: Mus musculus
Source: MSigDB 2026.2.Mm, GO biological process

acrosome assembly

Members (49):
Tbpl1 AU040320 Fam209 Garin1b Ccdc136 Agfg2 Mycbpap Cfap65 Cylc1 Rab1a Ccdc38 Actl9 Mfsd14a Actl7a Ccdc42 Tmprss12 Vps13b Ccdc28a Poc1b Garin3 Nectin2 Eqtn Izumo3 Tbc1d20 Garin1a
Sec23ip Spink2 Cylc2 Chn2 Fsip1 Sppl2c Acrbp Rfx2 Slc9a8 Zpbp2 Mfsd6l Spaca1 Tmf1 Pafah1b1 Agfg1 Zpbp Sox30 Cep78 Pln Dcaf17 Pfn4 Pdcl2 Cep70 Pla2g3

Exact source: GO:0001675
